Organism: Homo sapiens
Source: Harmonizome dataset HMDB Metabolites of Enzymes
Set type: metabolite
Association: protein-metabolite associations by manual literature curation
Measurement: association by literature curation

Genes (80):
- PLSCR2 (phospholipid scramblase 2)
- INPPL1 (inositol polyphosphate phosphatase like 1)
- PLCB4 (phospholipase C beta 4)
- ATP10B (ATPase phospholipid transporting 10B (putative))
- ASAP1 (ArfGAP with SH3 domain, ankyrin repeat and PH domain 1)
- PLSCR5 (phospholipid scramblase family member 5)
- PLCZ1 (phospholipase C zeta 1)
- PLSCR4 (phospholipid scramblase 4)
- PIGO (phosphatidylinositol glycan anchor biosynthesis class O)
- PLEKHA8 (pleckstrin homology domain containing A8)
- PITPNC1 (phosphatidylinositol transfer protein cytoplasmic 1)
- ATP9A (ATPase phospholipid transporting 9A)
- ATP8B2 (ATPase phospholipid transporting 8B2)
- PLCE1 (phospholipase C epsilon 1)
- PLSCR1 (phospholipid scramblase 1)
- INPP5D (inositol polyphosphate-5-phosphatase D)
- PLCB3 (phospholipase C beta 3)
- PITPNM2 (phosphatidylinositol transfer protein membrane associated 2)
- PIGU (phosphatidylinositol glycan anchor biosynthesis class U)
- PLSCR3 (phospholipid scramblase 3)
- PIK3CD (phosphatidylinositol-4,5-bisphosphate 3-kinase catalytic subunit delta)
- PLCH2 (phospholipase C eta 2)
- PIGQ (phosphatidylinositol glycan anchor biosynthesis class Q)
- PLCXD2 (phosphatidylinositol specific phospholipase C X domain containing 2)
- PLCH1 (phospholipase C eta 1)
- PIGX (phosphatidylinositol glycan anchor biosynthesis class X)
- PITPNM1 (phosphatidylinositol transfer protein membrane associated 1)
- ATP11A (ATPase phospholipid transporting 11A)
- PIGF (phosphatidylinositol glycan anchor biosynthesis class F)
- CAVIN2 (caveolae associated protein 2)
- PISD (phosphatidylserine decarboxylase)
- ATP10A (ATPase phospholipid transporting 10A (putative))
- ATP8B3 (ATPase phospholipid transporting 8B3)
- PLCD4 (phospholipase C delta 4)
- ATP8B4 (ATPase phospholipid transporting 8B4 (putative))
- PIGS (phosphatidylinositol glycan anchor biosynthesis class S)
- PIGA (phosphatidylinositol glycan anchor biosynthesis class A)
- PITPNM3 (PITPNM family member 3)
- PIK3CG (phosphatidylinositol-4,5-bisphosphate 3-kinase catalytic subunit gamma)
- PITPNB (phosphatidylinositol transfer protein beta)
- PLCG2 (phospholipase C gamma 2)
- PTDSS1 (phosphatidylserine synthase 1)
- PIGB (phosphatidylinositol glycan anchor biosynthesis class B)
- TPTE2 (transmembrane phosphoinositide 3-phosphatase and tensin homolog 2)
- PIGT (phosphatidylinositol glycan anchor biosynthesis class T)
- PIP4P2 (phosphatidylinositol-4,5-bisphosphate 4-phosphatase 2)
- PIGN (phosphatidylinositol glycan anchor biosynthesis class N)
- PIGH (phosphatidylinositol glycan anchor biosynthesis class H)
- PITPNA (phosphatidylinositol transfer protein alpha)
- PTEN (phosphatase and tensin homolog)
- ATP10D (ATPase phospholipid transporting 10D (putative))
- PIGM (phosphatidylinositol glycan anchor biosynthesis class M)
- PIGG (phosphatidylinositol glycan anchor biosynthesis class G (EMM blood group))
- ATP8B1 (ATPase phospholipid transporting 8B1)
- PLTP (phospholipid transfer protein)
- PIGY (phosphatidylinositol glycan anchor biosynthesis class Y)
- PLCB1 (phospholipase C beta 1)
- PIGC (phosphatidylinositol glycan anchor biosynthesis class C)
- PIP4P1 (phosphatidylinositol-4,5-bisphosphate 4-phosphatase 1)
- ATP8A2 (ATPase phospholipid transporting 8A2)
- ATP11C (ATPase phospholipid transporting 11C (ATP11C blood group))
- PIGV (phosphatidylinositol glycan anchor biosynthesis class V)
- PLA1A (phospholipase A1 member A)
- PLCG1 (phospholipase C gamma 1)
- PLCXD1 (phosphatidylinositol specific phospholipase C X domain containing 1)
- ACAP1 (ArfGAP with coiled-coil, ankyrin repeat and PH domains 1)
- PLCD1 (phospholipase C delta 1)
- PLCXD3 (phosphatidylinositol specific phospholipase C X domain containing 3)
- PLCB2 (phospholipase C beta 2)
- ATP8A1 (ATPase phospholipid transporting 8A1)
- PIK3C3 (phosphatidylinositol 3-kinase catalytic subunit type 3)
- PTDSS2 (phosphatidylserine synthase 2)
- PREX1 (phosphatidylinositol-3,4,5-trisphosphate dependent Rac exchange factor 1)
- PLCD3 (phospholipase C delta 3)
- PIGL (phosphatidylinositol glycan anchor biosynthesis class L)
- ATP11B (ATPase phospholipid transporting 11B (putative))
- PIGW (phosphatidylinositol glycan anchor biosynthesis class W)
- PIGZ (phosphatidylinositol glycan anchor biosynthesis class Z (Gwada blood group))
- PIK3CB (phosphatidylinositol-4,5-bisphosphate 3-kinase catalytic subunit beta)
- PIK3CA (phosphatidylinositol-4,5-bisphosphate 3-kinase catalytic subunit alpha)

Set: PIP2(16:0/20:3(8Z,11Z,14Z))
Link: http://www.hmdb.ca/metabolites/HMDB10042
